Organism: Homo sapiens
Source: GenCC gene-disease validity submissions

Genes (3):
- ERCC1 (ERCC excision repair 1, endonuclease non-catalytic subunit): supportive (autosomal recessive, Orphanet) PMID:23623389
- ERCC6 (ERCC excision repair 6, chromatin remodeling factor): strong (autosomal recessive, Genomics England PanelApp); strong (autosomal recessive, Labcorp Genetics (formerly Invitae)) PMID:9443879 PMID:18185538; definitive (autosomal recessive, Myriad Women's Health); supportive (autosomal recessive, Orphanet) PMID:20301516; 1 more
- ERCC8 (ERCC excision repair 8, CSA ubiquitin ligase complex subunit): supportive (autosomal recessive, Orphanet) PMID:20301516

Disease: Cockayne syndrome type 2
Identifier: MONDO:0019570
